# esophageal carcinoma

Organism: Saccharomyces cerevisiae S288C
Source: Alliance of Genome Resources disease annotations
Evidence codes: IEA electronic annotation

A esophageal cancer that has material basis in abnormally proliferating cells derives from epithelial cells.

Associated genes (4):
- MUP1 (Mup1p): marker via orthology, IEA based on SLC7A5 (Hsa)
- NMA111 (Nma111p): marker via orthology, IEA based on HTRA1 (Hsa)
- PDH1 (putative 2-methylcitrate dehydratase): marker via orthology, IEA based on ACOD1 (Hsa)
- SCH9 (serine/threonine protein kinase SCH9): implicated via orthology, IEA based on AKT1 (Hsa)

Further genes annotated to more specific terms (35):
- BUD2 (GTPase-activating protein BUD2)
- CDC15 (serine/threonine protein kinase CDC15)
- CEF1 (Cef1p)
- CRM1 (exportin CRM1)
- CYC8 (transcription regulator CYC8)
- DAP2 (dipeptidyl aminopeptidase)
- ENV9 (Env9p)
- ERG5 (C-22 sterol desaturase)
- ESBP6 (Esbp6p)
- EST2 (telomerase reverse transcriptase)
- FKH1 (forkhead family transcription factor FKH1)
- GCN5 (histone acetyltransferase GCN5)
- GIS1 (histone demethylase GIS1)
- GTT2 (glutathione transferase GTT2)
- IDP2 (isocitrate dehydrogenase (NADP(+)) IDP2)
- IDP3 (isocitrate dehydrogenase (NADP(+)) IDP3)
- JHD2 (histone demethylase)
- MCH4 (Mch4p)
- MGT1 (methylated-DNA--protein-cysteine methyltransferase)
- MLH1 (mismatch repair ATPase MLH1)
- MSH2 (mismatch repair ATPase MSH2)
- PRE3 (proteasome core particle subunit beta 1)
- PTP1 (tyrosine protein phosphatase PTP1)
- PTP3 (tyrosine protein phosphatase PTP3)
- RAD10 (DNA repair protein RAD10)
- RPH1 (Rph1p)
- SET3 (histone-binding protein SET3)
- SET4 (Set4p)
- SOD2 (superoxide dismutase SOD2)
- SPE1 (ornithine decarboxylase SPE1)
- STE13 (Ste13p)
- SWT21 (Swt21p)
- TEL1 (DNA-binding protein kinase TEL1)
- TSC11 (TORC2 complex subunit TSC11)
- VPS30 (beclin 1)

Identifier: DOID:1107
Synonyms: cancer of esophagus; cancer of oesophagus; carcinoma of esophagus; carcinoma of oesophagus; esophageal carcinoma, somatic
Parent terms: is a carcinoma; is a esophageal cancer
Child terms with annotated genes: esophagus squamous cell carcinoma (34); esophagus adenocarcinoma (7)
